Organism: Saccharomyces cerevisiae S288C
Source: Gene Ontology annotations
Aspect: biological process
Evidence codes: IDA direct assay; IGI genetic interaction; IMP mutant phenotype

Genes annotated directly (7):
- CDC11 (septin CDC11): involved in, IDA PMID:14527412
- CDC12 (septin CDC12): involved in, IDA PMID:14527412
- DBF4 (protein serine/threonine kinase activating protein DBF4): involved in, IDA (has input CDC7) PMID:19692334; IGI with CDC7 PMID:8474449; IMP (has input CDC7) PMID:8474449
- GCN1 (Gcn1p): involved in, IDA PMID:15722345; IMP PMID:21239490; IDA PMID:8497269
- MOB2 (Mob2p): involved in, IMP PMID:12196508
- RPS10B (40S ribosomal protein eS10 RPS10B): involved in, IDA PMID:25437641
- STE5 (Ste5p): involved in, IDA PMID:19303851

Further genes annotated to more specific terms (4):
- RPS10A (40S ribosomal protein eS10 RPS10A)
- SSP2 (Ssp2p)
- SLI15 (Sli15p)
- RPP1B (ribosomal protein P1 RPP1B)

GO term: positive regulation of protein phosphorylation
Any process that activates or increases the frequency, rate or extent of addition of phosphate groups to amino acids within a protein.
Identifier: GO:0001934
Synonyms: positive regulation of protein amino acid phosphorylation; up regulation of protein amino acid phosphorylation; up-regulation of protein amino acid phosphorylation; upregulation of protein amino acid phosphorylation
Parent terms: is a regulation of protein phosphorylation; is a positive regulation of protein modification process; is a positive regulation of phosphorylation
Regulates: positively regulates protein phosphorylation
Child terms with annotated genes: positive regulation of protein autophosphorylation (1); positive regulation of protein kinase activity (4)
